# duxl-1 (Homeobox domain-containing protein)

Organism: Caenorhabditis elegans
Source: GTRD 18.06
Method: at least one ChIP-seq meta-cluster of the factor in the promoter, -1000 to +100 bp from the transcription start site

Bound genes (1350):
21ur-10205, 21ur-10279, 21ur-10291, 21ur-10433, 21ur-10547, 21ur-10649, 21ur-10890, 21ur-10941, 21ur-11151, 21ur-11355, 21ur-11359, 21ur-1139, 21ur-11966, 21ur-12119, 21ur-12279, 21ur-1261, 21ur-12798, 21ur-13202, 21ur-13268, 21ur-13318, 21ur-13429, 21ur-13616, 21ur-13723, 21ur-13751, 21ur-138,
21ur-13979, 21ur-14027, 21ur-14318, 21ur-14492, 21ur-14662, 21ur-14906, 21ur-15024, 21ur-15210, 21ur-15384, 21ur-15409, 21ur-1645, 21ur-2237, 21ur-2298, 21ur-2361, 21ur-2888, 21ur-3160, 21ur-356, 21ur-3653, 21ur-3718, 21ur-3785, 21ur-3824, 21ur-3995, 21ur-4225, 21ur-4291, 21ur-4616,
21ur-5218, 21ur-5229, 21ur-5279, 21ur-5470, 21ur-5535, 21ur-5629, 21ur-5867, 21ur-6279, 21ur-6489, 21ur-6721, 21ur-6749, 21ur-7265, 21ur-7860, 21ur-7955, 21ur-8258, 21ur-8271, 21ur-8844, 21ur-8889, 21ur-8973, 21ur-8976, 21ur-9015, 21ur-9016, 21ur-9245, 21ur-944, 21ur-9650,
21ur-9818, aat-3, acdh-9, acin-1, acl-1, aco-2, acs-19, acs-2, agt-2, AH9.7, aka-1, akap-17A, alg-5, anr-58, apb-1, apy-1, aqp-9, ari-1.4, arrd-19, arrd-20, arrd-21, arrd-22, atad-3, atf-4, atp-1,
attf-2, atx-2, B0205.9, B0228.t1, B0280.21, B0280.22, B0285.16, B0285.t1, B0334.12, B0344.3, B0344.5, B0344.t2, B0344.t3, B0350.73, B0350.t1, B0361.13, B0393.10, B0464.6, B0464.9, B0523.6, B0546.4, bag-1, bath-42, bet-2, bmy-1,
bop-1, brc-1, C01G10.10, C01G10.9, C02B4.13, C02B4.8, C02B4.t2, C03A3.8, C03A3.t1, C04A11.t1, C04A2.11, C04A2.t1, C04C11.8, C04E7.7, C04E7.t1, C04G6.12, C05D2.16, C05D2.17, C05G6.t1, C05H8.3, C05H8.4, C06A1.9, C06G1.11, C06G1.t1, C06G1.t2,
C06G1.t3, C07A9.14, C07E3.15, C07H6.2, C07H6.9, C08B11.13, C08D8.3, C08D8.6, C08E8.12, C08F8.9, C09B9.80, C09B9.t1, C09G1.2, C10C6.8, C10F3.15, C11G10.3, C11G10.t1, C13G3.6, C13G3.8, C14A11.9, C14B9.13, C14B9.t2, C16B8.t2, C16B8.t3, C16D9.11,
C17C3.22, C17C3.23, C17G10.14, C17H12.36, C18A11.13, C18A3.12, C18A3.14, C18D4.6, C18D4.t1, C18H7.16, C24G6.10, C24G6.12, C24H11.13, C24H11.2, C24H11.t1, C24H12.4, C25F6.1, C25F6.t2, C25F6.t3, C26F1.13, C26F1.14, C26F1.3, C27A2.10, C27A2.t1, C27C12.1,
C27C12.4, C27F2.9, C27H5.9, C27H6.5, C28A5.11, C28A5.12, C28A5.7, C28A5.9, C28A5.t2, C28G1.2, C28G1.8, C28G1.9, C28G1.t1, C28G1.t4, C28G1.t5, C30C11.14, C33A12.3, C33A12.4, C33B4.4, C33G3.12, C33G3.t2, C34C12.2, C34C12.8, C37A2.8, C37A2.t1,
C38C6.9, C38C6.t1, C40C9.6, C40C9.8, C40C9.t1, C40H5.13, C40H5.t1, C41C4.11, C41C4.9, C42D8.14, C42D8.t1, C43G2.30, C43G2.t1, C45G9.11, C45G9.2, C46C2.12, C46E10.8, C47D12.2, C47E8.4, C47G2.3, C49A9.10, C50B6.3, C51F7.3, C51F7.4, C52E12.8,
C52E12.t2, C52E12.t3, C52E2.2, C53B7.8, C53C7.6, C53C7.t1, C53C7.t2, C53C7.t3, C54E4.10, C56C10.15, C56G7.4, C56G7.t1, cap-2, cav-2, cbp-1, cct-1, cct-8, ccz-1, cdc-48.1, cdc-6, cdk-9, cebp-1, ced-5, ced-9, ceh-21,
ceh-39, ceh-83, cept-2, cert-1, cgh-1, chd-7, chst-1, cids-2, citk-2, clec-126, clpp-1, clsp-1, clu-1, cmtr-1, cnk-1, cogc-3, col-185, col-38, col-63, col-71, col-72, copz-1, cox-10, cox-5A, cox-5B,
cox-6A, cox-6B, cpf-2, cpn-3, cpr-9, cpt-2, crt-1, ctf-4, cul-4, cyc-1, cyc-2.1, cye-1, cyn-10, cyn-4, D1005.10, D1005.4, D1046.6, D1046.t1, D2096.7, dad-1, dbt-1, ddp-1, dhhc-4, dhhc-9, dhs-25,
dhs-6, dhs-8, dld-1, dnj-13, dnj-19, dnj-28, dnj-29, dnj-9, dnsn-1, dpm-3, dpy-22, drr-2, E01B7.2, E02D9.1, E02H1.1, E04F6.6, ears-2, ecps-1, eef-1A.1, eef-1A.2, eef-1B.1, eef-1G, eef-2, eel-1, eelo-2,
efl-1, egg-5, egl-30, eif-3.B, eif-3.C, ekl-4, elmd-1, emb-1, enee-1, enpl-1, epg-7, epg-9, erfa-3, exoc-7, F01D4.5, F01D5.12, F01D5.14, F02H6.72, F02H6.t1, F08G2.13, F08G2.15, F08G2.5, F09A5.11, F09B9.7, F09B9.t1,
F09E5.11, F09E5.18, F09E5.22, F09E5.3, F09E5.9, F09G2.14, F09G2.2, F10C1.16, F10C1.t1, F10E9.4, F10E9.5, F10E9.7, F11A1.t2, F11A10.9, F12D9.18, F12D9.t1, F12D9.t2, F12D9.t6, F12F6.11, F12F6.13, F12F6.14, F12F6.17, F13A7.14, F13H8.2, F14B4.t1,
F14B6.t2, F14B8.t1, F15B9.14, F15B9.t1, F15G9.8, F15G9.t1, F15G9.t2, F16G10.6, F17C11.15, F17E5.2, F17H10.8, F17H10.t1, F19B10.1, F19H6.t1, F19H8.6, F19H8.t1, F21C3.t1, F22B7.16, F22B7.t1, F22B7.t2, F22E12.10, F22E12.9, F22F1.5, F22F1.9, F22F1.t5,
F22F1.t6, F22G12.t1, F25B4.4, F25D1.11, F25F6.3, F25F6.4, F25F6.t1, F25F6.t2, F25H2.15, F25H9.7, F26E4.14, F26E4.16, F26F2.7, F26F4.14, F26G1.1, F28C10.3, F28D1.13, F28F8.11, F28F8.12, F28F8.t3, F28F8.t4, F28H6.8, F28H6.t2, F28H6.t3, F29B9.11,
F30H5.4, F31B12.3, F31B12.6, F31B12.t1, F31E9.6, F31E9.t1, F32A6.12, F32A6.t1, F32B4.t1, F32D8.13, F32E10.10, F33G12.t1, F35A5.10, F35A5.t1, F35F10.1, F35H8.10, F35H8.t1, F36A2.7, F38E11.14, F38E11.24, F38E11.9, F38G1.t2, F39B2.14, F39E9.10, F40B5.2,
F40D4.12, F40D4.16, F40E12.1, F41D9.t3, F42D1.t1, F42F12.14, F42F12.t1, F43A11.8, F43C9.5, F43C9.t1, F44A2.10, F44A2.t1, F44E5.4, F44E5.5, F46B6.15, F46G11.11, F46G11.19, F46G11.t1, F46G11.t2, F47G4.9, F47G6.t1, F48A11.4, F48G7.10, F49C5.15, F49C5.t2,
F49C5.t3, F49C5.t4, F49D11.12, F49D11.13, F49D11.t1, F49D11.t2, F52C9.10, F52C9.t1, F52D2.12, F52E10.7, F52E10.t5, F52H2.10, F52H2.14, F52H2.t1, F52H2.t2, F53F8.10, F53F8.t1, F54C9.12, F54C9.14, F54C9.16, F54C9.17, F54D10.5, F54D5.18, F54D5.22, F54D5.9,
F54D8.7, F54E7.10, F54E7.11, F54F7.12, F54F7.t1, F54F7.t2, F54H12.9, F55A11.1, F55F3.8, F55F3.t1, F55F3.t2, F55G7.1, F55G7.6, F55G7.t2, F56A8.3, F56C3.7, F56C3.t1, F56F3.10, F56F3.11, F56F3.t1, F56F4.10, F56F4.11, F56F4.t2, F56G4.6, F57A10.2,
F57B10.17, F57F5.7, F57F5.t1, F58D5.t1, F59A6.11, F59A7.8, F59B1.8, F59C12.10, F59C12.11, F59C12.7, F59C12.9, F59C12.t2, F59C12.t3, F59C6.15, F59C6.18, F59C6.19, F59H5.5, fau-1, fbxa-190, fbxa-3, fbxa-85, fbxa-90, fbxb-58, fbxb-72, fbxb-85,
fbxb-97, fbxc-19, fbxl-2, fdx-2, fib-1, fil-2, fip-1, fipp-1, fld-1, frg-1, fum-1, fust-1, gbas-1, gcy-33, gcy-35, gfi-3, gfrl-1, glel-1, gly-5, gmeb-1, gmpr-1, gmps-1, gob-1, gpa-1, gpap-1,
gsox-1, gst-27, H06A10.3, H06A10.t1, H06I04.8, H06I04.9, H09I01.2, H09I01.4, H10D18.6, H14A12.8, H35N09.3, H35N09.t1, H35N09.t2, H41C03.3, hach-1, haf-3, hat-1, hcp-6, hex-3, him-17, his-3, his-37, his-4, his-42, his-5,
his-6, his-67, his-68, hmg-1.2, hmg-6, hmgs-1, hpr-9, hrpr-1, hrpu-1, hrpu-2, hsp-110, hsp-3, hsp-60, hsp-90, hsr-9, hst-2, htz-1, hxk-2, icd-1, icd-2, idpp-5, ife-2, ifet-1, iff-2, ify-1,
ile-2, imb-3, imp-2, ins-39, intk-1, ints-4, ints-8, jmjd-1.2, jmjd-4, K01A12.9, K01A12.t2, K01A12.t4, K01A12.t5, K01G5.10, K02A4.4, K02A4.9, K02A4.t1, K02B12.11, K02B12.t1, K02C4.2, K02C4.7, K02C4.8, K02D7.8, K02D7.t1, K02E2.11,
K02E2.12, K02E2.6, K04C2.10, K04C2.11, K04C2.t1, K04C2.t3, K05C4.7, K05F1.6, K06A4.13, K06A4.t1, K06G5.6, K07A1.19, K07A1.t1, K07C10.2, K07C10.6, K07C5.13, K07C5.3, K07D4.2, K08F11.6, K08F11.7, K09C8.11, K09C8.t1, K10B3.5, K10C3.10, K10D2.5,
K10H10.11, K10H10.14, K11C4.6, K11C4.7, K11D2.4, K11H12.12, K11H12.13, K11H12.8, K11H3.11, K11H3.9, K11H3.t2, K12H4.5, kbp-4, kel-3, klc-1, knl-3, kvs-3, larp-1, ldp-1, let-630, let-70, lev-9, lgc-25, lgg-2, lido-7,
lig-4, lin-46, lin-53, lin-54, lin-66, lin-9, linc-108, linc-44, linc-78, linc-8, linc-91, LLC1.120, lron-10, lrpr-1, lsy-2, ltd-1, M01E10.5, M01E10.t1, M01E5.8, M01E5.t1, M02F4.12, M02F4.t1, M02F4.t2, M03C11.3, M106.6,
M162.12, M163.11, M163.12, M163.13, M163.15, M163.20, M163.t2, M7.15, mans-3, math-33, mboa-2, mcrs-1, mdt-19, mdt-22, mdt-6, meg-3, meg-4, meic-1, mekk-3, metl-1, mev-1, mgrn-1, micu-3, mig-5, mir-2214,
mir-354, mir-4936, mir-54, mir-55, mir-5549, mir-56, mir-8186.2, miz-1, mog-4, mom-1, mpc-2, mppb-1, mrg-1, mrpl-12, mrpl-23, mrpl-28, mrpl-55, mrpr-1, mrps-21, mrps-28, mrps-35, mrt-2, mtcu-2, mtm-3, mut-15,
myrf-1, mys-1, nas-10, nasp-2, ndab-2, ndk-1, ndua-2, nduc-2, nduf-9, nep-26, ngat-1, nhl-2, nhr-156, nhr-255, nhr-47, nhr-58, nhr-68, nmad-1, nol-58, npp-18, npp-20, npp-3, npp-6, npp-8, nra-2,
nrde-2, nspc-17, nspf-1, nta-1, ntl-11, ntl-2.1, ogt-1, osgn-1, pafo-1, pals-31, paqr-1, par-2, pcn-1, pcrg-1, pde-12, pdhk-2, pdi-3, pdi-6, phip-1, pifk-1A, piit-1, pinn-1, pkc-3, pkhm-2, plrg-1,
pms-2, ppcd-1, pph-4.1, ppm-1.A, pptr-2, pqbp-1.2, pqn-21, pqn-59, pqn-70, prp-19, prp-40, prp-8, pus-1, R01H5.2, R01H5.t1, R03E1.5, R03E1.t1, R03E1.t2, R03E9.7, R04D3.t2, R04D3.t3, R04E5.13, R04E5.14, R04E5.t2, R04E5.t3,
R06C1.10, R06C1.4, R06C1.8, R07E5.16, R09E12.9, R10E11.10, R11.t1, R11.t2, R11.t3, R11B5.11, R11B5.12, R11B5.3, R11B5.t1, R11B5.t2, R12E2.13, R12E2.18, R13A5.7, R160.11, R166.2, R186.3, R186.8, rab-18, rbd-1, rbr-2, reps-1,
rfc-4, rfgp-1, rgs-9, rheb-1, rpa-2, rpac-19, rpb-11, rpi-2, rpl-11.2, rpl-12, rpl-15, rpl-18A, rpl-22, rpl-29, rpl-3, rpl-35, rpl-36, rpl-37A, rpl-38, rpl-39, rpl-5, rpl-7A, rpn-11, rpn-3, rpn-5,
rpr-1, rps-12, rps-14, rps-17, rps-19, rps-20, rps-23, rps-24, rps-26, rps-27A, rps-28, rps-3A, rsl-24D1, rsp-1, rsp-2, rsr-1, rte-1, rtw-5, rtw-6, ruvb-2, sap-140, sar-1, sas-5, scc-1, scc-2,
sco-1, scpr-1, sdc-2, sec-15, sec-24.1, sec-3, sec-61.B, sec-61.G, sel-10, serp-1.1, set-16, set-21, set-4, ska-1, ska-3, slrp-1, sls-2.1, sls-2.16, sls-2.17, sls-2.18, sls-2.2, sls-2.4, sls-2.5, sls-2.7, sls-2.9,
smr-1, sms-2, sms-3, smu-1, smy-2, snrp-3, sop-2, sor-3, spc-1, spcs-2, spcs-3, spd-5, spe-39, spe-48, spgt-1, spig-12, spig-18, spk-1, spn-4, sqd-1, sre-23, srh-16, sri-5, srpa-68, srpr-1.1,
srpr-1.2, srx-89, srz-57, srz-58, ssup-72, sti-1, suco-1, sup-24, sup-5, sup-9, supr-1, sws-1, swsn-3, swsn-7, syx-5, T01B4.4, T01B4.8, T01B4.t4, T01C1.9, T01C1.t1, T02E1.9, T02G6.12, T02G6.t1, T03D3.5, T03F7.14,
T03F7.8, T03G6.t1, T04A8.17, T04D3.10, T04D3.t1, T04D3.t3, T04D3.t4, T04G9.6, T05A8.9, T06C12.16, T06D8.11, T06D8.17, T06E8.6, T06H11.17, T06H11.18, T06H11.t2, T07F10.3, T07H6.t1, T07H6.t2, T08A9.15, T08A9.t1, T08B2.13, T08B2.t1, T08B6.64, T08G5.18,
T08G5.3, T10B5.3, T10B9.11, T10B9.12, T14F9.13, T14F9.t1, T15B12.t1, T18D3.t1, T19B4.8, T19B4.9, T19C4.11, T19C4.16, T20D4.13, T21B4.18, T21B4.19, T21B4.t1, T23F6.3, T23G11.11, T23G11.12, T23H4.t1, T24E12.3, T25B6.10, T25B6.t2, T25E4.3, T25E4.t1,
T26A8.6, T26C11.10, T26C11.9, T26C11.t1, T26G10.1, T27A1.1, T27A3.12, T27A3.9, T28B4.14, T28B4.t1, T28D6.10, T28D6.13, T28D6.15, T28F2.1, T28F2.t1, T28F4.1, taf-4, tag-124, tag-280, tag-281, tag-325, tag-340, tag-65, tasp-1, tba-2,
tbg-1, thoc-5, thoc-7, tmem-107, tomm-20, top-2, trap-2, trap-3, tre-1, trm-2A, trr-1, try-3, ttc-7, tub-2, tufm-2, twk-5, tyr-3, ubc-6, ubq-2, ubql-1, ucr-2.1, ucr-2.2, uggt-1, unc-16, unc-23,
unc-84, unc-85, uncp-18, usp-39, usp-4, usp28, vab-10, VC5.2, VF15C11L.1, VF15C11L.2, vha-12, vig-1, vps-25, vps-32.1, vps-37, vps-4, W01C9.6, W01D2.3, W01D2.7, W01D2.8, W01D2.9, W01G7.4, W01H2.11, W02H3.t1, W02H5.11,
W02H5.17, W02H5.2, W03C9.9, W03F8.4, W03G11.t1, W04C9.4, W04D2.14, W04D2.7, W05B2.8, W06D4.3, W06G6.17, W06G6.18, W06G6.19, W06G6.20, W06G6.t1, W06G6.t2, W06G6.t3, W08E12.7, W08G11.6, W09D6.10, W09D6.t1, W09D6.t2, W09G10.t1, W09G10.t2, W09G10.t3,
wapl-1, WBGene00015275, wbp-4, wdr-46, wip-1, wrm-1, wrt-3, wve-1, wwp-1, Y105C5A.1268, Y105C5A.1272, Y105C5B.t2, Y105C5B.t3, Y106G6H.16, Y110A2AL.t2, Y17D7B.10, Y17D7B.7, Y17D7C.3, Y17G9B.5, Y18D10A.3, Y18D10A.4, Y22D7AL.10, Y23H5B.10, Y23H5B.7, Y24D9A.10,
Y24D9A.9, Y25C1A.8, Y25C1A.t1, Y25C1A.t2, Y37A1B.334, Y37A1B.t1, Y37E3.20, Y37E3.29, Y38A10A.10, Y38A10A.8, Y38E10A.22, Y38E10A.24, Y38E10A.30, Y38E10A.31, Y38E10A.33, Y38E10A.t1, Y38F2AR.14, Y38F2AR.16, Y39A1A.21, Y39A1A.22, Y39A1A.28, Y39B6A.37, Y39B6A.43, Y39B6A.5, Y39B6A.70,
Y39B6A.t9, Y39G10AR.24, Y39G10AR.26, Y40A1A.1, Y40A1A.2, Y40C5A.16, Y40C5A.17, Y41D4B.4, Y41E3.459, Y43D4A.5, Y43D4A.t1, Y43D4A.t2, Y43F8C.22, Y46E12BL.2, Y47G7B.2, Y48B6A.21, Y48G1C.8, Y49F6B.2, Y49F6C.8, Y4C6B.3, Y4C6B.98, Y4C6B.t1, Y51A2D.36, Y51A2D.37, Y51H4A.939,
Y51H7BR.9, Y51H7BR.t1, Y52B11A.19, Y53F4B.47, Y53F4B.48, Y54G11A.2, Y54G2A.45, Y54G2A.70, Y54G2A.t3, Y55F3AR.2, Y55F3BR.17, Y55F3BR.9, Y57E12AL.1, Y57E12AL.6, Y57G11B.4, Y57G11B.t1, Y59A8B.24, Y59E1B.5, Y59E1B.t2, Y59H11AR.6, Y62F5A.12, Y65A5A.1, Y65A5A.25, Y65A5A.26, Y65A5A.t1,
Y65A5A.t2, Y65A5A.t4, Y65B4BR.10, Y67A10A.14, Y69A2AR.37, Y69A2AR.41, Y69A2AR.t2, Y69A2AR.t3, Y71D11A.7, Y71F9AL.21, Y71F9AM.7, Y71H2AM.20, Y73B6BL.283, Y73B6BL.29, Y73B6BL.t1, Y73F8A.1165, Y74C9A.6, Y75B8A.31, Y7A9D.62, Y7A9D.63, Y7A9D.65, Y7A9D.66, Y7A9D.t2, Y7A9D.t3, Y82E9BR.t1,
Y87G2A.1, Y87G2A.18, Y97E10C.t1, ZC412.12, ZC412.5, ZC412.t1, ZC412.t2, ZC455.14, ZC455.t1, ZC506.1, zfp-1, zip-4, ZK1067.10, ZK1067.t1, ZK1127.6, ZK1321.4, ZK262.17, ZK262.t1, ZK265.10, ZK265.11, ZK384.7, ZK402.6, ZK484.10, ZK484.6, ZK484.9,
ZK507.t1, ZK546.18, ZK563.8, ZK563.t1, ZK593.13, ZK593.14, ZK622.4, ZK622.8, ZK622.t1, ZK643.9, ZK678.11, ZK678.t1, ZK783.8, ZK783.t1, ZK816.3, ZK816.8, ZK816.9, ZK822.t1, ZK899.10, ZK899.9, ZK899.t1, ZK970.11, ZK994.7, ZK994.t2, ztf-7
